# Tat protein binding

Organism: Homo sapiens
Source: Harmonizome dataset GO Molecular Function Annotations 2023
Set type: molecular function
Association: gene-molecular function associations from curated gene annotations
Measurement: association by literature curation

Interacting selectively and non-covalently with Tat, a viral transactivating regulatory protein from the human immunodeficiency virus, or the equivalent protein from another virus. (Gene Ontology, GO_0030957)

Genes (10):
GABARAPL1 DNAJA1 SMARCA4 ACTB DLL1 SMARCB1 MDFIC NPM1 TRIM32 CTDP1

Link: http://amigo.geneontology.org/amigo/term/GO:0030957
